Haemophilus influenzae NadR protein (Hae-influ nadR)
Therapeutic Target Database, literature-reported target

Gene: Hae-influ nadR
Synonyms: nadR; Transcriptional regulator nadR
Class: Nicotinamide ribonucleoside uptake permease
Function: This enzyme has twoactivities: nicotinamide mononucleotide (NMN) adenylyltransferase and ribosylnicotinamide (RN) kinase. The RN kinase activity catalyzes the phosphorylation of RN to form nicotinamide ribonucleotide. The NMN adenylyltransferase activity catalyzes the transfer of the AMP moiety of ATP to nicotinamide ribonucleotide to form NAD(+).

Drugs by highest clinical status
Investigative: Nicotinamide-Adenine-Dinucleotide (inhibitor)
